Disease: catecholaminergic polymorphic ventricular tachycardia 3
Species: Mus musculus
Database: Alliance of Genome Resources disease annotations
Description: A catecholaminergic polymorphic ventricular tachycardia that is characterized by early onset mortality and has material basis in variation in the chromosomal region 7p22-p14.
Identifier: DOID:0060677
Synonyms: CPVT3; CVPT3; TECRL-RELATED CONDITION; TECRL-RELATED DISORDERS
Parent terms: is a catecholaminergic polymorphic ventricular tachycardia
Evidence codes: IEA electronic annotation

Associated genes (1):
- Tecrl (trans-2,3-enoyl-CoA reductase-like): implicated via orthology, IEA based on TECRL (Hsa)
